TG(20:1(11Z)/20:3(5Z,8Z,11Z)/24:1(15Z))
Homo sapiens, Harmonizome dataset HMDB Metabolites of Enzymes

Link: http://www.hmdb.ca/metabolites/HMDB50531
Set type: metabolite
Association: protein-metabolite associations by manual literature curation
Measurement: association by literature curation

Genes (34):
APOA1, APOA4, APOA5, APOB, APOC3, APOE, CD36, CEL, CES1, CETP, CPT1A, CPT1B, CPT2, DGAT1, DGAT2, LIPA, LIPC, LIPE, LIPF, LIPG, LPL, MGLL, MOGAT1, MOGAT2, MOGAT3,
MTTP, P4HB, PLB1, PNLIP, PNLIPRP1, PNLIPRP2, PNPLA3, PNPLA4, SLC27A1
